Squalene synthetase (FDFT1)
Therapeutic Target Database, discontinued target

Gene: FDFT1
Synonyms: Squalene synthase; SS; SQS; Farnesyl-diphosphate farnesyltransferase; FPP:FPP farnesyltransferase
Class: Alkyl aryl transferase
EC number: EC 2.5.1.21
Function: Participates in the isoprenoid biosynthetic pathway, catalyzing a two-step reaction in which two identical molecules of farnesyl pyrophosphate (FPP) are converted into squalene, with the consumption of NADPH.

Drugs by highest clinical status
Discontinued in Phase 3: Lapaquistat acetate (inhibitor)
Discontinued in Phase 2: SQ-32709 (modulator); BMS-187745 (inhibitor)
Terminated: A-87049 (inhibitor); RPR-101821 (modulator); SQ-34919 (inhibitor); Squalestatin 1 (modulator)
Investigative: L-735021 (inhibitor); PMID19191557C32 (inhibitor); PMID9871507C14 (inhibitor); PMID19456099C13 (inhibitor); PMID19191557C14 (inhibitor); 3-[1'-{4'-(Benzyloxy)-phenyl}]-quinuclidine-2-ene (inhibitor); L-731120 (inhibitor); PMID7966163C6c (inhibitor); BPH-830 (inhibitor); PMID18754614C7 (inhibitor); PMID8576905C4 (inhibitor); Zaragozic Acid C (inhibitor); PMID9216829C5j (inhibitor); Zaragozic Acid D (inhibitor); PMID7629799C6 (inhibitor); PMID7966163C4e (inhibitor); PMID18754614C18 (inhibitor); L-731128 (inhibitor); J-104118 (inhibitor); (Z)-3-[2-(9H-fluoren-2-yloxy)ethylidene]-quinuclidine hydrochloride 31 (inhibitor); PMID12238936C3a (inhibitor); E5700 (inhibitor); PMID7966163C3f (inhibitor); PMID19191557C19 (inhibitor); PMID20299227C12 (inhibitor); PMID7966163C6g (inhibitor); PMID18754614C8 (inhibitor); PMID18754614C19 (inhibitor); PMID19191557C3 (inhibitor); PMID19456099C15 (inhibitor); PMID18754614C4 (inhibitor); PMID19191557C35 (inhibitor); PMID22464687C15a (inhibitor); CP-294838 (inhibitor); PMID19191557C21 (inhibitor); J-104123 (inhibitor); 2-[4-(2-Thienyl)phenyl]-4-methylmorpholin-2-ol (inhibitor); PMID7473541C19 (inhibitor); PMID7629799C2e (inhibitor); PMID8709131C2a (+) (inhibitor); PMID7473541C11 (inhibitor); YM-75440 (inhibitor); PMID18754614C10 (inhibitor); PMID8709131C17 (inhibitor); PMID7629799C2d (inhibitor); PMID8709131C4 (inhibitor); 3-[7'-(Methoxy)-napht-2'-yl]-quinuclidine-2-ene (inhibitor); PMID8709131C15 (inhibitor); ZARAGOZIC ACID B (inhibitor); BPH-652 (inhibitor); PMID18754614C9 (inhibitor); PMID12238936C3f (inhibitor); PMID7473541C20 (inhibitor); PMID20299227C20 (inhibitor); PMID9216829C5m (inhibitor); 1-allyl-2-[3-(isopropylamino)propoxy]-9H-xanthen-9-one (inhibitor); Zaragozic Acid D2 (inhibitor); PMID8496919C7 (inhibitor); ER-119884 (inhibitor); PMID18754614C17 (inhibitor)
Investigative: PMID7650673C4q (inhibitor); PMID19191557C8 (inhibitor); 1-allyl-2-[3-(isopropylamino)propoxy]-9H-carbazole (inhibitor); PMID8709131C23 (inhibitor); PMID17709461C4g (inhibitor); PMID7473541C21 (inhibitor); PMID7966163C6d (inhibitor)
